hereditary fructose intolerance syndrome
Caenorhabditis elegans, Alliance of Genome Resources disease annotations

A carbohydrate metabolic disorder characterized by recurrent vomiting, abdominal pain, and hypoglycemia that may be fatal after introduction of fructose or sucrose to the diet that has material basis in homozygous or compound heterozygous mutation in the aldolase B gene (ALDOB) on chromosome 9q31.

Identifier: DOID:9869
Synonyms: ALDOB deficiencies; ALDOB Deficiency; ALDOB-RELATED CONDITION; aldolase B deficiencies; Aldolase B Deficiency; fructosaemia
Parent terms: is a syndrome; is a Fructose Metabolism, Inborn Errors
Evidence codes: IEA electronic annotation

Associated genes (1):
- aldo-1 (Fructose-bisphosphate aldolase 1): implicated via orthology, IEA based on ALDOB (Hsa)
